Disease: hereditary spherocytosis type 5
Species: Xenopus tropicalis
Database: Alliance of Genome Resources disease annotations
Description: A hereditary spherocytosis that has material basis in a mutation of the EPB42 gene on chromosome 15q15.2.
Identifier: DOID:0110920
Synonyms: EPB42-RELATED CONDITION; hereditary spherocytosis 5; HS5; SPH5; spherocytosis type 5
Parent terms: is a autosomal recessive disease; is a hereditary spherocytosis
Evidence codes: IEA electronic annotation

Associated genes (1):
- epb42 (Erythrocyte Membrane Protein Band 4.2): implicated via orthology, IEA based on EPB42 (Hsa)
